Organism: Homo sapiens
Source: Harmonizome dataset Pathway Commons Protein-Protein Interactions
Set type: interacting protein
Association: protein-protein associations from low-throughput or high-throughput protein-protein interaction data
Measurement: association by data aggregation

Genes (320):
PRKD3, EPHB2, PTPN18, PRKCE, TYK2, SLK, PLCG2, MTOR, SHC3, RASA2, MAPK10, PRKDC, NUP98, EGFR, ABL2, EIF3J, TESK2, RASA4, HDAC7, GAK, GAB1, RASA1, DOK1, MAGED4, C2CD5,
TAOK1, MPST, SEH1L, SEC16A, GAB2, MYLK, COPS8, POLR3A, NEK9, LIMK1, SRRM2, TMEM94, PTPN3, BCR, AFF4, BRD3, TNK2, CAMK2D, STAT5A, NQO2, EPHB1, PLD1, LIMK2, SYT2, PIK3C2B,
POLR3B, PRKAB1, CLK1, NUP42, POLA2, DYRK1A, STAT4, SIK3, KIT, SYK, ADAM28, ANAPC7, SACK1A, CDK5, MAP1B, CSNK1G3, EIF2AK4, TANK, PIK3C2A, PEBP1, FER, RPS6KA3, RRBP1, MARK3, HSP90B1,
ATOSA, SHC1, CSK, TMX1, PLA2G4A, PRKAB2, PIK3R5, JAK1, HEY1, TRAF2, UBC, PIK3CA, PRIM1, ACVR1, CDK7, RASAL2, PIK3CG, EPHA7, CDK12, PDPK1, PIK3CD, XPO1, ULK3, POLR3H, PLCG1,
DOK2, MAP4K2, MNAT1, STAT6, NUP88, GRAP, ACTN4, AURKB, PSG3, TGOLN2, AHRR, MAP3K2, LNPEP, CASK, ARMC8, DST, ATF2, CCNH, BRD4, NLK, PABIR2, SF3A2, ERBB2, MAP4K5, CS,
SRC, ATP5F1B, MARK4, ACTB, RARB, BMPR1A, HRNR, STAT1, ACVR2B, STAT5B, AP2M1, CSNK2A1, RBM8A, HCK, GAB3, TGFBR1, SSB, AXL, TNIK, POLR3E, WDR24, PKD2, STK4, SPHK1, ERBB3,
STAT2, NF1, ALK, PEBP4, MLLT1, PIK3CB, DCTPP1, EPHA2, PFDN1, BMP2K, G3BP1, FAF1, COPS6, EPHB4, IKBKE, SF3A1, ALDOA, SPHK2, CAMKK2, MARK2, SART1, CSNK1E, MTF2, TUBA1B, MST1R,
NUP62, ERBB4, TJP2, COQ8A, ACVR1B, NUP93, PDHA1, NCK2, RIPK2, HSP90AA1, MAP3K4, PKN3, EIF2AK1, GSK3A, GFPT1, CAD, TTN, JAK2, WDR75, PI4KB, MIOS, NEK11, ACAD11, ANP32A, AGGF1,
RXRA, SF3A3, GRAMD1A, MAP4K3, SSH1, PTK2B, ATAD3B, FRYL, TNFRSF14, PRKCB, SHC2, AZI2, PDE4A, ADK, MAPK6, MAPK3, GAPVD1, MELK, TBK1, AAK1, PAK4, ARAF, WEE1, PTK2, MAPK1,
TBKBP1, MAP2K2, RASA4B, SIK2, SPEG, IFNAR1, CSNK2B, PKMYT1, AP2A1, CSNK1D, PKN1, SNRNP70, GLRX3, CDK2, RIN1, INPPL1, ATP5F1C, HIPK1, IRAK1, MAP3K1, ACOX3, GORASP1, PDLIM7, MAPK14, RPS6KA2,
NUP188, BRAF, PIP4K2C, TAOK3, PRKCA, DDX19B, AP2B1, RAF1, TJP1, MERTK, PRKAA1, PRIM2, DAB2IP, ANXA2, AURKA, NUAK1, ABL1, BTK, ATP5F1A, SOS2, HSP90AB1, CDK1, ATE1, CSNK2A2, PRKCQ,
TEC, LYN, CSNK1A1, CHM, CAMK2B, MAPK9, LSM14A, POLA1, MYCBP2, ANAPC5, PLD2, FYN, ARFIP1, PRKCH, CAMK2G, MAP3K11, YWHAH, PIK3C3, RAE1, WDR59, YES1, ADCK1, UFD1, WDR26, CDK9,
HDAC5, FGFR1, SOS1, STAT3, STK16, KALRN, SMU1, GSK3B, DDR1, NTRK1, GRIP1, MYH9, RPS6KA1, NUP214, DCK, MAP3K3, PLK4, TNK1, PRKCD, ALPK3

Gene list: PRKD2
protein kinase D2. The protein encoded by this gene belongs to the protein kinase D (PKD) family of serine/threonine protein kinases. This kinase can be activated by phorbol esters as well as by gastrin via the cholecystokinin B receptor (CCKBR) in gastric cancer cells. It can bind to diacylglycerol (DAG) in the trans-Golgi network (TGN) and may regulate basolateral membrane protein exit from TGN. Alternative splicing results in multiple transcript variants encoding different isoforms. [provided by RefSeq, Jul 2008] (NCBI Entrez Gene Database, 25865)
Link: http://www.ncbi.nlm.nih.gov/gene/25865
